microRNA set: RP11-341G5.1
Species: Homo sapiens
Database: miEAA, NPInter mature

microRNAs (1):
- hsa-miR-106a-3p
